GOBP_CYCLOOXYGENASE_PATHWAY
Homo sapiens, MSigDB 2026.2.Hs, GO biological process

cyclooxygenase pathway

Exact source: GO:0019371

Members (11):
PTGS2 PTGIS PTGES3 PTGES CTHRC1 PTGES2 PTGDS SIGMAR1 PRXL2B HPGDS PTGS1
